# Cebpb (CCAAT/enhancer binding protein beta) (part 2 of 5)

Organism: Mus musculus
Source: TFLink, small- and large-scale evidence

Targets, continued:
Csnk1g1 Csnk1g2 Csnk1g3 Csnk2a1 Csnk2a2 Csnk2b Cspg4 Cspg4b Cspg5 Cspp1 Csrnp1 Csrnp2 Csrnp3 Csrp1 Csrp2 Csrp3 Cst12 Cst3 Cst5 Cst7 Cst8 Cst9 Csta1 Csta2 Csta3
Cstad Cstb Cstdc2 Cstdc4 Cstdc5 Cstdc6 Cstf1 Cstf2 Cstf2t Cstf3 Cstl1 Ct45a Ct47 Ctag2 Ctbp1 Ctbp2 Ctbs Ctc1 Ctcf Ctcfl Ctdnep1 Ctdp1 Ctdsp1 Ctdsp2 Ctdspl
Ctdspl2 Ctf1 Cth Cthrc1 Ctif Ctla2a Ctla2b Ctnna1 Ctnna3 Ctnnal1 Ctnnb1 Ctnnbip1 Ctnnbl1 Ctnnd1 Ctnnd2 Ctns Ctps1 Ctps2 Ctr9 Ctrb1 Ctrc Cts8 Ctsa Ctsb Ctsc
Ctsd Ctse Ctsf Ctsg Ctsh Ctsj Ctsk Ctsl Ctsll3 Ctsm Ctso Ctsq Ctss Ctsw Ctsz Cttn Cttnbp2 Cttnbp2nl Ctu1 Ctu2 Ctxn1 Ctxn2 Ctxn3 Ctxnd1 Cubn
Cuedc1 Cuedc2 Cul1 Cul2 Cul3 Cul4a Cul4b Cul5 Cul7 Cul9 Cuta Cutal Cutc Cux1 Cux2 Cuzd1 Cwc15 Cwc22 Cwc25 Cwc27 Cwf19l1 Cwf19l2 Cwh43 Cx3cl1 Cx3cr1
Cxadr Cxcl1 Cxcl10 Cxcl11 Cxcl12 Cxcl14 Cxcl15 Cxcl16 Cxcl17 Cxcl2 Cxcl3 Cxcl5 Cxcl9 Cxcr1 Cxcr2 Cxcr3 Cxcr4 Cxcr5 Cxcr6 Cxxc1 Cxxc4 Cxxc5 Cyb561 Cyb561a3 Cyb561d1
Cyb561d2 Cyb5a Cyb5b Cyb5d1 Cyb5d2 Cyb5r1 Cyb5r2 Cyb5r3 Cyb5r4 Cyb5rl Cyba Cybb Cybc1 Cybrd1 Cyc1 Cycs Cyct Cyfip1 Cyfip2 Cygb Cyhr1 Cylc2 Cyld Cym Cyp11a1
Cyp11b1 Cyp11b2 Cyp17a1 Cyp19a1 Cyp1a1 Cyp1a2 Cyp1b1 Cyp20a1 Cyp21a1 Cyp24a1 Cyp26a1 Cyp26b1 Cyp27a1 Cyp27b1 Cyp2a12 Cyp2a22 Cyp2a4 Cyp2a5 Cyp2ab1 Cyp2b10 Cyp2b19 Cyp2c23 Cyp2c29 Cyp2c37 Cyp2c38
Cyp2c39 Cyp2c40 Cyp2c50 Cyp2c54 Cyp2c55 Cyp2c66 Cyp2c67 Cyp2c68 Cyp2c69 Cyp2c70 Cyp2d10 Cyp2d11 Cyp2d12 Cyp2d22 Cyp2d26 Cyp2d34 Cyp2d40 Cyp2d9 Cyp2e1 Cyp2f2 Cyp2g1 Cyp2j11 Cyp2j13 Cyp2j5 Cyp2j6
Cyp2j7 Cyp2j9 Cyp2r1 Cyp2t4 Cyp2u1 Cyp2w1 Cyp39a1 Cyp3a11 Cyp3a13 Cyp3a25 Cyp3a57 Cyp3a59 Cyp46a1 Cyp4a10 Cyp4a12a Cyp4a12b Cyp4a14 Cyp4a30b Cyp4a31 Cyp4a32 Cyp4b1 Cyp4f13 Cyp4f14 Cyp4f15 Cyp4f16
Cyp4f17 Cyp4f18 Cyp4f37 Cyp4f39 Cyp4v3 Cyp4x1 Cyp51 Cyp7a1 Cyp7b1 Cyp8b1 Cypt4 Cyren Cyria Cyrib Cys1 Cysltr1 Cysltr2 Cysrt1 Cystm1 Cyth1 Cyth2 Cyth3 Cyth4 Cytip Cytl1
Cyyr1 Czib D030025P21Rik D130043K22Rik D130052B06Rik D16Ertd472e D17H6S53E D1Pas1 D2hgdh D3Ertd751e D430019H16Rik D430041D05Rik D5Ertd579e D630011A20Rik D630036H23Rik D630039A03Rik D630044L22Rik D630045J12Rik D6Ertd527e D7Ertd443e D830039M14Rik D8Ertd738e D930020B18Rik D930048N14Rik Daam1
Daam2 Dab1 Dab2 Dab2ip Dach1 Dach2 Dact1 Dact2 Dact3 Dad1 Dag1 Dagla Daglb Dalrd3 Dao Dap Dap3 Dapk1 Dapk2 Dapk3 Dapl1 Dapp1 Dars1 Dars2 Daw1
Daxx Dazap1 Dazap2 Dazl Dbf4 Dbh Dbi Dbil5 Dbn1 Dbndd1 Dbndd2 Dbnl Dbp Dbpht2 Dbr1 Dbt Dbx2 Dcaf1 Dcaf10 Dcaf11 Dcaf12 Dcaf13 Dcaf15 Dcaf17 Dcaf4
Dcaf5 Dcaf6 Dcaf7 Dcaf8 Dcakd Dcbld1 Dcbld2 Dcdc2a Dcdc2b Dcdc2c Dchs1 Dchs2 Dck Dclk1 Dclk2 Dclk3 Dclre1a Dclre1b Dclre1c Dcn Dcp1a Dcp1b Dcp2 Dcph1 Dcpp3
Dcps Dcst1 Dcstamp Dct Dctd Dctn1 Dctn2 Dctn3 Dctn4 Dctn5 Dctn6 Dctpp1 Dcun1d1 Dcun1d2 Dcun1d3 Dcun1d4 Dcun1d5 Dcx Dcxr Dda1 Ddah1 Ddah2 Ddb1 Ddb2 Ddc
Ddhd1 Ddhd2 Ddi2 Ddias Ddit3 Ddit4 Ddit4l Ddn Ddo Ddost Ddr1 Ddr2 Ddrgk1 Ddt Ddx1 Ddx10 Ddx11 Ddx17 Ddx18 Ddx19a Ddx19b Ddx20 Ddx21 Ddx23 Ddx24
Ddx25 Ddx27 Ddx28 Ddx31 Ddx39a Ddx39b Ddx3x Ddx3y Ddx41 Ddx42 Ddx43 Ddx46 Ddx47 Ddx49 Ddx50 Ddx51 Ddx52 Ddx54 Ddx55 Ddx56 Ddx59 Ddx6 Ddx60 Deaf1 Decr1
Decr2 Dedd Dedd2 Def6 Def8 Defa29 Defb1 Defb11 Defb15 Defb20 Defb22 Defb29 Defb30 Defb34 Defb36 Defb37 Defb4 Defb40 Defb42 Defb43 Defb46 Defb48 Defb5 Defb50 Defb51
Defb52 Defb6 Defb9 Degs1 Degs1l Dek Dele1 Dennd10 Dennd11 Dennd1a Dennd1b Dennd1c Dennd2a Dennd2b Dennd2c Dennd2d Dennd3 Dennd4a Dennd4b Dennd4c Dennd5a Dennd5b Dennd6a Dennd6b Denr
Depdc1a Depdc1b Depdc5 Depdc7 Depp1 Deptor Dera Derl1 Derl2 Derl3 Derpc Des Desi1 Desi2 Det1 Deup1 Dexi Dffa Dffb Dgat1 Dgat2 Dgcr2 Dgcr6 Dgcr8 Dgka
Dgkb Dgkd Dgke Dgkg Dgkh Dgki Dgkq Dgkz Dglucy Dguok Dhcr24 Dhcr7 Dhdds Dhdh Dhfr Dhodh Dhps Dhrs1 Dhrs11 Dhrs13 Dhrs2 Dhrs3 Dhrs4 Dhrs7 Dhrs7b
Dhrs9 Dhtkd1 Dhx15 Dhx16 Dhx29 Dhx30 Dhx32 Dhx33 Dhx34 Dhx35 Dhx36 Dhx37 Dhx38 Dhx40 Dhx57 Dhx58 Dhx8 Dhx9 Diablo Diaph1 Diaph2 Diaph3 Dicer1 Dido1 Dimt1
Dio1 Dio2 Dio3 Dip2a Dip2b Dip2c Dipk1a Dipk1b Dipk1c Dipk2a Diras1 Diras2 Dis3 Dis3l Dis3l2 Disc1 Disp1 Disp2 Disp3 Dixdc1 Dkc1 Dkk2 Dkk3 Dkk4 Dkkl1
Dlat Dlc1 Dld Dlec1 Dlg1 Dlg2 Dlg3 Dlg4 Dlg5 Dlgap1 Dlgap2 Dlgap3 Dlgap4 Dlgap5 Dlk1 Dlk2 Dll1 Dll3 Dll4 Dlst Dlx1 Dlx2 Dlx3 Dlx4 Dlx5
Dlx6 Dmac1 Dmac2 Dmac2l Dmap1 Dmbt1 Dmc1 Dmd Dmgdh Dmkn Dmp1 Dmpk Dmrt1 Dmrt3 Dmrta1 Dmrta2 Dmrtb1 Dmrtc1a Dmrtc2 Dmtf1 Dmtn Dmwd Dmxl1 Dmxl2 Dna2
Dnaaf1 Dnaaf10 Dnaaf11 Dnaaf19 Dnaaf2 Dnaaf3 Dnaaf4 Dnaaf5 Dnaaf6 Dnah1 Dnah10 Dnah11 Dnah14 Dnah17 Dnah2 Dnah3 Dnah5 Dnah6 Dnah7a Dnah7b Dnah7c Dnah9 Dnai1 Dnai2 Dnai3
Dnai4 Dnai7 Dnaja1 Dnaja2 Dnaja3 Dnaja4 Dnajb1 Dnajb11 Dnajb12 Dnajb13 Dnajb14 Dnajb2 Dnajb3 Dnajb4 Dnajb5 Dnajb6 Dnajb7 Dnajb8 Dnajb9 Dnajc1 Dnajc10 Dnajc11 Dnajc12 Dnajc13 Dnajc14
Dnajc15 Dnajc16 Dnajc17 Dnajc18 Dnajc19 Dnajc2 Dnajc21 Dnajc22 Dnajc24 Dnajc25 Dnajc27 Dnajc28 Dnajc3 Dnajc30 Dnajc4 Dnajc5 Dnajc5b Dnajc5g Dnajc6 Dnajc7 Dnajc8 Dnajc9 Dnal1 Dnal4 Dnali1
Dnase1 Dnase1l1 Dnase1l2 Dnase1l3 Dnase2a Dnase2b Dnd1 Dner Dnhd1 Dnlz Dnm1 Dnm1l Dnm2 Dnm3 Dnmbp Dnmt1 Dnmt3a Dnmt3b Dnmt3l Dnpep Dnph1 Dntt Dnttip1 Dnttip2 Doc2a
Doc2b Dock1 Dock10 Dock11 Dock2 Dock3 Dock4 Dock5 Dock6 Dock7 Dock8 Dock9 Dohh Dok1 Dok2 Dok3 Dok4 Dok5 Dok6 Dok7 Dolk Dolpp1 Donson Dop1a Dop1b
Dot1l Dpagt1 Dpcd Dpep1 Dpep2 Dpep3 Dpf1 Dpf2 Dpf3 Dph1 Dph2 Dph3 Dph5 Dph6 Dph7 Dpm1 Dpm2 Dpm3 Dpp3 Dpp4 Dpp6 Dpp7 Dpp8 Dpp9 Dppa3
Dppa5a Dpt Dpy19l1 Dpy19l2 Dpy19l3 Dpy19l4 Dpy30 Dpyd Dpys Dpysl2 Dpysl3 Dpysl4 Dpysl5 Dqx1 Dr1 Dram1 Dram2 Drap1 Drc1 Drc10 Drc11 Drc11l Drc12 Drc2 Drc3
Drc4 Drc7 Drc8 Drd1 Drd3 Drd4 Drd5 Drg1 Drg2 Drgx Drosha Drp2 Dsc1 Dsc2 Dscaml1 Dscc1 Dse Dsel Dsg1a Dsg1b Dsg1c Dsg2 Dsg3 Dsn1 Dsp
Dspp Dst Dstn Dstyk Dtd1 Dtd2 Dtl Dtna Dtnb Dtnbp1 Dtwd1 Dtwd2 Dtx1 Dtx2 Dtx3 Dtx3l Dtx4 Dtymk Duox1 Duox2 Duoxa1 Duoxa2 Dus1l Dus2 Dus3l
Dus4l Dusp1 Dusp10 Dusp11 Dusp12 Dusp13 Dusp14 Dusp15 Dusp16 Dusp18 Dusp19 Dusp2 Dusp22 Dusp23 Dusp26 Dusp28 Dusp29 Dusp3 Dusp4 Dusp5 Dusp6 Dusp7 Dusp8 Dusp9 Dut
Dux Duxf3 Duxf4 Dvl1 Dvl2 Dvl3 Dxo Dydc1 Dydc2 Dym Dynap Dync1h1 Dync1i1 Dync1i2 Dync1li1 Dync1li2 Dync2h1 Dync2i1 Dync2li1 Dynll1 Dynll2 Dynlrb1 Dynlrb2 Dynlt1 Dynlt2b
Dynlt3 Dynlt4 Dynlt5 Dyrk1a Dyrk1b Dyrk2 Dyrk3 Dyrk4 Dysf Dzank1 Dzip1 Dzip1l Dzip3 E030018B13Rik E030025P04Rik E030030I06Rik E130114P18Rik E130116L18Rik E130208F15Rik E230025N22Rik E2f1 E2f2 E2f3 E2f4 E2f5
E2f6 E2f7 E2f8 E330034G19Rik E4f1 Eaf1 Eaf2 Eapp Ear10 Ear14 Ear2 Ear6 Ears2 Ebag9 Ebf1 Ebf2 Ebf3 Ebf4 Ebi3 Ebna1bp2 Ebp Ebpl Ecd Ece1 Ece2
Ecel1 Ech1 Echdc1 Echdc2 Echdc3 Echs1 Eci1 Eci2 Eci3 Ecm1 Ecm2 Ecpas Ecrg4 Ecscr Ecsit Ect2 Ect2l Eda Eda2r Edar Edaradd Edc3 Edc4 Eddm13 Eddm3b
Edem1 Edem2 Edem3 Edf1 Edil3 Edn1 Edn3 Ednra Edrf1 Eea1 Eed Eef1a1 Eef1akmt1 Eef1akmt2 Eef1akmt3 Eef1akmt4 Eef1b2 Eef1d Eef1e1 Eef1g Eef2 Eef2k Eef2kmt Eefsec Eeig1
Eeig2 Eepd1 Efcab11 Efcab12 Efcab14 Efcab15 Efcab3 Efcab5 Efcab6 Efcab7 Efcab8 Efcab9 Efcc1 Efemp1 Efemp2 Efhb Efhc1 Efhc2 Efhd1 Efhd2 Efl1 Efna1 Efna2 Efna3 Efna4
Efna5 Efnb1 Efnb2 Efnb3 Efr3a Efr3b Eftud2 Egf Egfem1 Egfl7 Egflam Egfr Egln1 Egln2 Egln3 Egr1 Egr2 Egr3 Ehbp1 Ehbp1l1 Ehd1 Ehd2 Ehd3 Ehd4 Ehf
Ehhadh Ehmt1 Ehmt2 Ei24 Eid1 Eid2 Eid2b Eif1 Eif1a Eif1ad Eif1ad15 Eif1ax Eif1b Eif2a Eif2ak1 Eif2ak2 Eif2ak3 Eif2ak4 Eif2b1 Eif2b2 Eif2b3 Eif2b4 Eif2b5 Eif2d Eif2s1
Eif2s2 Eif2s3x Eif2s3y Eif3a Eif3b Eif3c Eif3d Eif3e Eif3f Eif3g Eif3h Eif3i Eif3j1 Eif3k Eif3l Eif3m Eif4a1 Eif4a2 Eif4a3 Eif4a3l1 Eif4b Eif4e Eif4e2 Eif4e3 Eif4ebp1
Eif4ebp2 Eif4ebp3 Eif4enif1 Eif4g1 Eif4g2 Eif4g3 Eif4h Eif5 Eif5a Eif5a2 Eif5b Eif6 Eipr1 Elac1 Elac2 Elane Elapor1 Elapor2 Elavl1 Elavl2 Elavl4 Elf1 Elf2 Elf3 Elf4
Elf5 Elfn1 Elfn2 Elk1 Elk3 Elk4 Ell Ell2 Ell3 Elmo1 Elmo2 Elmo3 Elmod1 Elmod2 Elmod3 Eln Eloa Elob Elobl Eloc Elof1 Elovl1 Elovl2 Elovl3 Elovl4
Elovl5 Elovl6 Elovl7 Elp1 Elp2 Elp3 Elp4 Elp5 Elp6 Emb Emc1 Emc10 Emc2 Emc3 Emc4 Emc6 Emc7 Emc8 Emc9 Emcn Emd Eme1 Eme2 Emg1 Emid1
Emilin1 Emilin2 Eml1 Eml2 Eml3 Eml4 Eml5 Eml6 Emp1 Emp2 Emp3 Emsy Emx1 Emx2 En1 Enah Enc1 Endod1 Endog Endou Endov Eng Engase Enho Enkd1
Enkur Eno1 Eno2 Eno3 Eno4 Enoph1 Enox2 Enpep Enpp1 Enpp2 Enpp3 Enpp4 Enpp5 Enpp6 Ensa Enthd1 Entpd1 Entpd2 Entpd3 Entpd5 Entpd6 Entpd7 Entpd8 Entr1 Entrep1
Entrep2 Entrep3 Eny2 Eogt Eomes Ep300 Ep400 Epas1 Epb41 Epb41l1 Epb41l2 Epb41l3 Epb41l4a Epb41l4b Epb41l5 Epb42 Epc1 Epc2 Epdr1 Epg5 Epgn Epha1 Epha10 Epha2 Epha3
Epha4 Epha5 Epha7 Epha8 Ephb1 Ephb2 Ephb3 Ephb4 Ephb6 Ephx1 Ephx2 Ephx3 Epm2a Epm2aip1 Epn1 Epn2 Epn3 Epo Epop Eppin Eprs1 Eps15 Eps15l1 Eps8 Eps8l1
Eps8l2 Eps8l3 Epsti1 Epx Epyc Eqtn Eral1 Erap1 Erbb2 Erbb3 Erbin Erc1 Erc2 Ercc1 Ercc2 Ercc3 Ercc4 Ercc5 Ercc6 Ercc6l Ercc6l2 Ercc8 Ereg Erfe Erg
Erg28 Ergic1 Ergic2 Ergic3 Erh Eri1 Eri2 Eri3 Erich1 Erich2 Erich3 Erich5 Erich6b Erlec1 Erlin1 Erlin2 Erln Ermard Ermardl1 Ermardl2 Ermp1 Ern1 Ero1a Ero1b Erp29
Erp44 Errfi1 Erv3 Esam Esco1 Esco2 Esd Esf1 Esm1 Esp1 Esp15 Esp38 Esp4 Esp6 Espl1 Espn Espnl Esr1 Esr2 Esrp1 Esrp2 Esrra Esrrb Esrrg Ess2
Esx1 Esyt1 Esyt2 Esyt3 Etaa1 Etf1 Etfa Etfb Etfbkmt Etfdh Etfrf1 Etl4 Etnk1 Etnk2 Etnppl Ets1 Ets2 Etv1 Etv2 Etv3 Etv4 Etv5 Etv6 Eva1a Eva1b
Eva1c Evc Evc2 Evi2a Evi2b Evi5 Evi5l Evl Evpl Evx1 Evx2 Ewsr1 Exd1 Exd2 Exo1 Exo5 Exoc1 Exoc1l Exoc2 Exoc3 Exoc3l Exoc3l2 Exoc3l4 Exoc4 Exoc5
Exoc6 Exoc6b Exoc7 Exoc8 Exog Exosc1 Exosc10 Exosc2 Exosc3 Exosc4 Exosc5 Exosc7 Exosc8 Exosc9 Exph5 Ext1 Ext2 Extl1 Extl2 Extl3 Eya1 Eya2 Eya3 Eya4 Ezh1
Ezh2 Ezr F10 F11 F11r F12 F13a1 F13b F2 F2r F2rl1 F2rl2 F2rl3 F3 F5 F7 F8 F830016B08Rik F830045P16Rik F8a F9 F930017D23Rik Fa2h Faah Faap100
Faap20 Faap24 Fabp1 Fabp12 Fabp2 Fabp3 Fabp4 Fabp5 Fabp7 Fabp9 Fadd Fads1 Fads2 Fads2b Fads3 Fads6 Faf1 Faf2 Fah Fahd1 Fahd2a Faim Faim2 Faiml Fam107a
Fam107b Fam110a Fam110b Fam110c Fam110d Fam111a Fam114a1 Fam114a2 Fam117a Fam117b Fam120a Fam120b Fam120c Fam124a Fam124b Fam131a Fam131b Fam131c Fam133b Fam135a Fam135b Fam13a Fam13b Fam13c Fam149a
Fam149b Fam151b Fam161a Fam161b Fam162a Fam163a Fam167a Fam167b Fam168a Fam168b Fam169b Fam170a Fam170b Fam171a1 Fam171a2 Fam171b Fam174a Fam174c Fam178b Fam180a Fam181a Fam181b Fam184a Fam184b Fam185a
Fam186a Fam186b Fam187b Fam193a Fam193b Fam199x Fam204a Fam209 Fam20a Fam20b Fam20c Fam216a Fam216b Fam217a Fam217b Fam219a Fam219b Fam220a Fam221a Fam221b Fam222a Fam222b Fam227a Fam227b Fam228a
Fam228b Fam229a Fam229b Fam234a Fam234b Fam236e Fam237b Fam240a Fam240b Fam241a Fam241b Fam24a Fam25a Fam32a Fam3a Fam3b Fam3c Fam3d Fam43a Fam47e Fam50a Fam50b Fam53a Fam53b Fam53c
Fam72a Fam76a Fam76b Fam78a Fam78b Fam81a Fam89a Fam89b Fam8a1 Fam90a1a Fam90a1b Fam91a1 Fam98a Fam98b Fam98c Fan1 Fanca Fancb Fancc Fancd2 Fancd2os Fance Fancf Fancg Fanci
Fancl Fancm Fank1 Fap Far1 Farp1 Farp2 Fars2 Farsa Farsb Fas Fasl Fasn Fastk Fastkd1 Fastkd2 Fastkd3 Fastkd5 Fat1 Fat2 Fat4 Fate1 Fau Faxc Faxdc2
Fbf1 Fbh1 Fbl Fblim1 Fbll1 Fbln1 Fbln2 Fbln5 Fbln7 Fbn1 Fbn2 Fbp1 Fbp2 Fbrs Fbrsl1 Fbxl12 Fbxl13 Fbxl14 Fbxl15 Fbxl16 Fbxl17 Fbxl18 Fbxl19 Fbxl2 Fbxl20
Fbxl21 Fbxl3 Fbxl4 Fbxl5 Fbxl6 Fbxl7 Fbxl8 Fbxl9 Fbxo10 Fbxo11 Fbxo15 Fbxo16 Fbxo17 Fbxo2 Fbxo21 Fbxo22 Fbxo24 Fbxo25 Fbxo27 Fbxo28 Fbxo3 Fbxo30 Fbxo31 Fbxo32 Fbxo33
Fbxo34 Fbxo36 Fbxo38 Fbxo39 Fbxo4 Fbxo40 Fbxo41 Fbxo42 Fbxo43 Fbxo44 Fbxo45 Fbxo46 Fbxo47 Fbxo48 Fbxo5 Fbxo6 Fbxo7 Fbxo8 Fbxo9 Fbxw10 Fbxw11 Fbxw17 Fbxw19 Fbxw2 Fbxw22
Fbxw25 Fbxw27 Fbxw4 Fbxw5 Fbxw7 Fbxw8 Fbxw9 Fcamr Fcer1a Fcer1g Fcf1 Fcgbp Fcgbpl1 Fcgr1 Fcgr2b Fcgr3 Fcgr4 Fcgrt Fcho1 Fcho2 Fchsd1 Fchsd2 Fcmr Fcna Fcnb
Fcor Fcrl1 Fcrl2 Fcrl5 Fcrl6 Fcrla Fcrlb Fcsk Fdft1 Fdps Fdx1 Fdx2 Fdxacb1 Fdxr Fech Fem1a Fem1b Fem1c Fen1 Fer Fer1l4 Fer1l5 Fer1l6 Ferd3l Fermt1
Fermt2 Fermt3 Ferry3 Fes Fetub Fev Fez1 Fez2 Fezf1 Fezf2 Ffar2 Ffar3 Ffar4 Fga Fgb Fgd1 Fgd2 Fgd3 Fgd4 Fgd5 Fgd6 Fgf1 Fgf10 Fgf11 Fgf13
Fgf14 Fgf15 Fgf18 Fgf2 Fgf20 Fgf21 Fgf22 Fgf23 Fgf3 Fgf4 Fgf5 Fgf6 Fgf7 Fgf9 Fgfbp1 Fgfbp3 Fgfr1 Fgfr1op2 Fgfr2 Fgfr3 Fgfr4 Fgfrl1 Fgg Fggy Fgl1
Fgl2 Fgr Fh1 Fhad1 Fhdc1 Fhip1a Fhip1b Fhip2a Fhip2b Fhit Fhl1 Fhl2 Fhl3 Fhl4 Fhl5 Fhod1 Fhod3 Fibcd1 Fibin Fibp Ficd Fig4 Figla Fign Fignl1
Filip1 Filip1l Fimp1 Fip1l1 Fis1 Fitm1 Fitm2 Fiz1 Fjx1 Fkbp10 Fkbp11 Fkbp14 Fkbp15 Fkbp1a Fkbp1b Fkbp2 Fkbp3 Fkbp4 Fkbp5 Fkbp6 Fkbp7 Fkbp8 Fkbp9 Fkbpl Fkrp
Fktn Flacc1 Flad1 Flcn Flg Fli1 Flii Flna Flnb Flnc Flot1 Flot2 Flrt1 Flrt2 Flrt3 Flt1 Flt3 Flt3l Flt4 Flvcr1 Flvcr2 Flywch1 Flywch2 Fmc1 Fmn1
Fmn2 Fmnl1 Fmnl2 Fmnl3 Fmo1 Fmo2 Fmo3 Fmo4 Fmo5 Fmo6 Fmod Fmr1 Fn1 Fn3k Fn3krp Fnbp1 Fnbp1l Fnbp4 Fnd3c2 Fndc1 Fndc10 Fndc11 Fndc3a Fndc3b Fndc4
Fndc7 Fndc8 Fnip1 Fnip2 Fnta Fntb Focad Folr1 Folr2 Fos Fosb Fosl1 Fosl2 Foxa1 Foxa2 Foxa3 Foxb1 Foxc1 Foxc2 Foxd1 Foxd2 Foxd4 Foxf1 Foxf2 Foxg1
Foxi2 Foxi3 Foxj1 Foxj2 Foxj3 Foxk1 Foxk2 Foxl1 Foxl2 Foxl3 Foxm1 Foxn2 Foxn3 Foxn4 Foxo1 Foxo3 Foxo4 Foxo6 Foxp1 Foxp2 Foxp4 Foxq1 Foxred1 Foxred2 Foxs1
Fpgs Fpgt Fpr-rs4 Fpr-rs6 Fpr1 Fpr2 Fpr3 Fra10ac1 Fras1 Frat1 Frat2 Frem1 Frem2 Frem3 Frg1 Frg2f1 Frk Frmd3 Frmd4a Frmd4b Frmd5 Frmd6 Frmd7 Frmd8 Frmpd1
Frmpd4 Frrs1 Frrs1l Frs2 Frs3 Fry Fryl Frzb Fsbp Fscn1 Fscn2 Fsd1 Fsd1l Fsip1 Fsip2 Fst Fstl1 Fstl3 Fstl4 Fstl5 Ftcd Ftdc1 Fth1 Ftl1 Fto
Ftsj1 Ftsj3 Fubp1 Fubp3 Fuca1 Fuca2 Fundc1 Fundc2 Fundc2b Fuom Furin Fus Fut1 Fut10 Fut2 Fut7 Fut8 Fuz Fv1 Fxn Fxr1 Fxr2 Fxyd1 Fxyd3 Fxyd4
Fxyd5 Fxyd6 Fxyd7 Fyb1 Fyco1 Fyn Fyttd1 Fzd1 Fzd10 Fzd2 Fzd3 Fzd4 Fzd5 Fzd6 Fzd7 Fzd8 Fzd9 Fzr1 G0s2 G2e3 G3bp1 G3bp2 G430095P16Rik G6pc1 G6pc2
G6pc3 G6pdx Gaa Gab1 Gab2 Gab3 Gabarap Gabarapl1 Gabarapl2 Gabbr1 Gabbr2 Gabpa Gabpb1 Gabpb2 Gabra1 Gabra2 Gabra4 Gabra5 Gabrb1 Gabrb2 Gabre Gabrg1 Gabrg2 Gabrg3 Gabrp
Gabrq Gabrr2 Gad1 Gad2 Gadd45a Gadd45b Gadd45g Gadl1 Gak Gal3st1 Gal3st3 Galc Gale Galk1 Galk2 Galm Galns Galnt1 Galnt10 Galnt11 Galnt12 Galnt13 Galnt15 Galnt16 Galnt17
Galnt18 Galnt2 Galnt3 Galnt4 Galnt5 Galnt6 Galnt7 Galnt9 Galntl5 Galp Galr1 Galr2 Galr3 Galt Gamt Gan Ganab Ganc Gap43 Gapdh Gapdhrt Gapdhs Gapt Gapvd1 Gar1
Garem1 Garem2 Garin1a Garin1b Garin2 Garin3 Garin5a Garin5b Garnl3 Garre1 Gars1 Gart Gas1 Gas2 Gas2l1 Gas2l2 Gas2l3 Gas6 Gas7 Gask1a Gask1b Gast Gata2 Gata3 Gata3os
Gata3un Gata4 Gata5 Gata6 Gatad1 Gatad2a Gatad2b Gatb Gatc Gatd1 Gatd3a Gatm Gba1 Gba2 Gbe1 Gbf1 Gbgt1 Gbp10 Gbp11 Gbp2 Gbp4 Gbp5 Gbp6 Gbp7 Gbp8
Gbp9 Gbx2 Gc Gca Gcat Gcc1 Gcc2 Gcdh Gcfc2 Gcg Gcgr Gch1 Gchfr Gck Gckr Gclc Gclm Gcm1 Gcm2 Gcn1 Gcnt1 Gcnt2 Gcnt3 Gcnt4 Gcnt7
Gcsam Gcsh Gda Gdap1 Gdap1l1 Gdap2 Gde1 Gdf1 Gdf11 Gdf15 Gdf2 Gdf5 Gdf6 Gdf9 Gdi1 Gdi2 Gdnf Gdpd1 Gdpd2 Gdpd3 Gdpd5 Gdpgp1 Gem Gemin2 Gemin4
Gemin5 Gemin6 Gemin7 Gemin8 Gen1 Get1 Get3 Get4 Gfap Gfer Gfi1b Gfm1 Gfm2 Gfod1 Gfod2 Gfpt1 Gfpt2 Gfra1 Gfra2 Gfra4 Gfral Gfus Gfy Gga1 Gga2
Gga3 Ggact Ggct Ggcx Ggh Ggn Ggnbp1 Ggnbp2 Ggps1 Ggt1 Ggt5 Ggt6 Ggt7 Ggta1 Gh Ghdc Ghitm Ghr Ghrh Ghsr Gid4 Gid8 Gigyf1 Gigyf2 Gimap4
Gimap5 Gimap6 Gimap8 Gimap9 Gimd1 Gin1 Ginm1 Gins1 Gins2 Gins3 Gins4 Gip Gipc1 Gipc2 Gipc3 Gipr Git1 Git2 Gja1 Gja4 Gja5 Gja6 Gjb1 Gjb2 Gjb3
Gjb4 Gjb5 Gjc1 Gjc2 Gjc3 Gjd2 Gk Gk5 Gkap1 Gkn1 Gkn2 Gkn3 Gla Glb1 Glb1l Glb1l2 Glcci1 Glce Gldc Gldn Gle1 Glg1 Gli1 Gli2 Gli3
Glipr1 Glipr1l1 Glipr2 Glis1 Glis2 Glis3 Glmn Glmp Glo1 Glod4 Glod5 Glp1r Glp2r Glra1 Glra4 Glrb Glrp1 Glrx Glrx2 Glrx3 Glrx5 Gls Gls2 Glt1d1 Glt28d2
Glt6d1 Glt6d2 Glt8d1 Glt8d2 Gltd3 Gltp Gltpd2 Glud1 Glul Glyat Glyctk Glyr1 Gm10032 Gm10113 Gm10118 Gm10135 Gm10160 Gm10190 Gm10203 Gm10217 Gm10234 Gm10267 Gm10271 Gm10277 Gm10283
Gm10295 Gm10300 Gm10306 Gm10308 Gm10309 Gm10337 Gm10382 Gm10384 Gm10392 Gm10401 Gm10428 Gm1043 Gm10447 Gm10491 Gm10521 Gm10542 Gm10549 Gm10563 Gm10577 Gm10604 Gm10642 Gm10643 Gm10644 Gm10645 Gm10654
Gm10684 Gm10699 Gm10715 Gm10717 Gm10718 Gm10719 Gm10720 Gm10722 Gm10750 Gm10754 Gm10762 Gm10775 Gm10778 Gm10782 Gm10797 Gm10800 Gm10801 Gm10837 Gm10840 Gm10842 Gm10912 Gm10941 Gm10959 Gm10961 Gm10964
Gm10974 Gm10985 Gm11020 Gm11027 Gm11032 Gm11037 Gm11042 Gm11060 Gm11077 Gm11084 Gm11096 Gm11099 Gm1110 Gm11110 Gm11146 Gm11149 Gm11168 Gm11172 Gm11175 Gm1123 Gm11232 Gm11437 Gm11444 Gm11541 Gm11627
Gm11733 Gm11939 Gm11983 Gm11992 Gm12185 Gm12258 Gm12353 Gm12728 Gm128 Gm12830 Gm12886 Gm13030 Gm13090 Gm13199 Gm13274 Gm13278 Gm1330 Gm13539 Gm13547 Gm136 Gm13889 Gm14137 Gm14180 Gm14305 Gm14322
Gm14325 Gm14326 Gm14393 Gm14399 Gm14401 Gm14403 Gm14410 Gm14412 Gm14418 Gm14443 Gm14548 Gm14569 Gm14862 Gm15128 Gm15217 Gm1527 Gm15446 Gm15517 Gm1553 Gm15557 Gm15737 Gm1587 Gm16181 Gm16253 Gm17078
Gm17175 Gm17268 Gm17324 Gm17349 Gm17364 Gm17402 Gm17409 Gm17416 Gm17428 Gm17455 Gm17472 Gm17490 Gm17535 Gm17545 Gm17555 Gm17571 Gm17606 Gm17617 Gm17622 Gm17651 Gm17662 Gm17720 Gm19345 Gm19426 Gm19684
Gm19965 Gm20390 Gm20403 Gm20422 Gm20431 Gm20441 Gm20449 Gm20458 Gm20479 Gm20481 Gm20503 Gm20509 Gm20517 Gm20518 Gm20521 Gm20532 Gm20538 Gm20547 Gm20604 Gm20661 Gm20662 Gm20683 Gm20695 Gm20696 Gm20708
Gm20715 Gm21411 Gm21738 Gm2174 Gm21798 Gm21834 Gm21886 Gm21905 Gm21915 Gm21954 Gm21958 Gm21961 Gm21969 Gm21972 Gm21974 Gm21976 Gm21981 Gm21985 Gm21992 Gm26596 Gm266 Gm26620 Gm26920 Gm26938 Gm26965
Gm27021 Gm27029 Gm28036 Gm28038 Gm28041 Gm28042 Gm28043 Gm28044 Gm28047 Gm28051 Gm28230 Gm28269 Gm28305 Gm28308 Gm28372 Gm28374 Gm28539 Gm28557 Gm28778 Gm28845 Gm29094 Gm29133 Gm29394 Gm29427 Gm29609
Gm2a Gm3086 Gm3336 Gm3404 Gm3468 Gm3604 Gm3625 Gm3646 Gm37240 Gm37388 Gm37389 Gm3752 Gm37988 Gm38303 Gm4131 Gm42543 Gm42669 Gm42674 Gm42688 Gm42791 Gm42878 Gm42906 Gm42957 Gm43302 Gm43517
Gm43518 Gm43552 Gm43720 Gm43738 Gm44501 Gm44503 Gm4707 Gm4792 Gm4841 Gm4847 Gm4861 Gm4894 Gm4922 Gm49342 Gm49486 Gm4952 Gm49948 Gm5082 Gm5084 Gm5105 Gm5111 Gm5113 Gm5134 Gm5142 Gm5148
Gm5150 Gm527 Gm5414 Gm5431 Gm5444 Gm5447 Gm5460 Gm5464 Gm5468 Gm5475 Gm5600 Gm5617 Gm5627 Gm5800 Gm5901 Gm5916 Gm5941 Gm6020 Gm6034 Gm6133 Gm6525 Gm6569 Gm6658 Gm6871 Gm6899
Gm7008 Gm7247 Gm7276 Gm7324 Gm7489 Gm8113 Gm8127 Gm815 Gm8206 Gm8237 Gm826 Gm8369 Gm8439 Gm867 Gm9 Gm9376 Gm94 Gm973 Gm9747 Gm9758 Gm9776 Gm9837 Gm9881 Gm9903 Gm9922
Gm9925 Gm9936 Gm9945 Gm9949 Gm9955 Gm9958 Gm9961 Gm9978 Gmcl1 Gmds Gmeb1 Gmeb2 Gmfb Gmfg Gmip Gmnn Gmppa Gmppb Gmpr Gmpr2 Gmps Gna11 Gna12 Gna13 Gna14
Gna15 Gnai1 Gnai2 Gnai3 Gnal Gnao1 Gnaq Gnas Gnat1 Gnat2 Gnaz Gnb1 Gnb1l Gnb2 Gnb3 Gnb4 Gne Gng10 Gng11 Gng12 Gng13 Gng14 Gng2 Gng3 Gng4
Gng5 Gng7 Gng8 Gngt1 Gngt2 Gnl1 Gnl2 Gnl3 Gnl3l Gnmt Gnpat Gnpda1 Gnpda2 Gnpnat1 Gnptab Gnptg Gns Golga1 Golga2 Golga3 Golga4 Golga5 Golga7 Golgb1 Golim4
Golm1 Golm2 Golph3 Golph3l Golt1a Golt1b Gon4l Gon7 Gopc Gorab Gorasp1 Gorasp2 Gosr1 Gosr2 Got1 Got1l1 Got2 Gp1ba Gp5 Gp6 Gp9 Gpa33 Gpaa1 Gpalpp1 Gpam
Gpank1 Gpat2 Gpat3 Gpat4 Gpatch1 Gpatch11 Gpatch2 Gpatch2l Gpatch3 Gpatch4 Gpatch8 Gpbp1 Gpbp1l1 Gpc1 Gpc2 Gpc4 Gpc5 Gpc6 Gpcpd1 Gpd1 Gpd1l Gpd2 Gper1 Gphb5 Gphn
Gphr Gpi1 Gpkow Gpld1 Gpm6a Gpm6b Gpn1 Gpn2 Gpn3 Gpnmb Gpr107 Gpr108 Gpr119 Gpr12 Gpr132 Gpr137 Gpr137b Gpr137c Gpr139 Gpr141 Gpr146 Gpr149 Gpr150 Gpr151 Gpr152
Gpr153 Gpr155 Gpr156 Gpr157 Gpr158 Gpr15lg Gpr160 Gpr162 Gpr17 Gpr171 Gpr173 Gpr176 Gpr18 Gpr180 Gpr183 Gpr19 Gpr20 Gpr21 Gpr22 Gpr25 Gpr26 Gpr27 Gpr3 Gpr34 Gpr35
Gpr37 Gpr39 Gpr4 Gpr55 Gpr61 Gpr63 Gpr65 Gpr68 Gpr75 Gpr83 Gpr84 Gpr85 Gpr87 Gpr88 Gprasp1 Gprasp2 Gprasp3 Gprc5a Gprc5b Gprc5c Gprc5d Gprc6a Gprin2 Gprin3 Gps1
Gps2 Gpsm1 Gpsm2 Gpsm3 Gpt Gpt2 Gpx1 Gpx3 Gpx4 Gpx7 Gpx8 Gramd1a Gramd1b Gramd1c Gramd2a Gramd2b Gramd4 Grap Grap2 Grb10 Grb14 Grb2 Grb7 Grcc10 Greb1
Greb1l Grem1 Grem2 Grep1 Grhl1 Grhl2 Grhpr Gria1 Gria2 Gria3 Grid2ip Grifin Grik2 Grik4 Grik5 Grin1 Grin2a Grin2b Grin2c Grin2d Grin3b Grina Grip1 Grip2 Gripap1
Grk1 Grk2 Grk3 Grk4 Grk5 Grk6 Grm1 Grm2 Grm3 Grm4 Grm5 Grm6 Grm7 Grm8 Grn Grp Grpel1 Grpel2 Grpr Grsf1 Grtp1 Grwd1 Grxcr1 Grxcr2 Gsap
Gsc Gscdt Gsdma Gsdma2 Gsdmc Gsdmc4 Gsdmd Gsdme Gse1 Gsg1 Gsg1l Gsk3a Gsk3b Gskip Gsn Gspt1 Gspt2 Gsr Gss Gsta1 Gsta2 Gsta3 Gsta4 Gsta5 Gstcd
Gstk1 Gstm1 Gstm2 Gstm3 Gstm4 Gstm5 Gstm6 Gstm7 Gsto1 Gsto2 Gstp1 Gstp2 Gstp3 Gstt1 Gstt2 Gstt3 Gstz1 Gsx1 Gsx2 Gtf2a1 Gtf2a1l Gtf2a2 Gtf2b Gtf2e1 Gtf2e2
Gtf2f1 Gtf2f2 Gtf2h1 Gtf2h2 Gtf2h3 Gtf2h4 Gtf2h5 Gtf2i Gtf2ird1 Gtf2ird2 Gtf3a Gtf3c1 Gtf3c2 Gtf3c3 Gtf3c4 Gtf3c5 Gtf3c6 Gtpbp1 Gtpbp10 Gtpbp2 Gtpbp3 Gtpbp4 Gtpbp6 Gtpbp8 Gtse1
Gtsf1 Guca2a Guca2b Gucd1 Gucy1a1 Gucy1a2 Gucy1b2 Gucy2c Gucy2e Gucy2f Gucy2g Guf1 Guk1 Gulo Gulp1 Gusb Gvin1 Gxylt1 Gxylt2 Gyg1 Gykl1 Gypa Gypc Gys1 Gys2
Gzf1 Gzmb Gzme Gzmg Gzmk Gzmm Gzmn H13 H1f0 H1f1 H1f10 H1f2 H1f3 H1f4 H1f5 H1f8 H1f9 H2-Ab1 H2-D1 H2-DMa H2-DMb1 H2-DMb2 H2-Eb1 H2-Eb2 H2-K1
H2-M10.1 H2-M10.2 H2-M2 H2-M3 H2-Ob H2-Q1 H2-Q10 H2-Q4 H2-Q6 H2-Q7 H2-T10 H2-T13 H2-T22 H2-T23 H2-T24 H2-T3 H2-T5 H2ac10 H2ac11 H2ac12 H2ac13 H2ac15 H2ac18 H2ac20 H2ac21
H2ac22 H2ac23 H2ac25 H2ac4 H2ac6 H2ac7 H2ac8 H2aj H2ap H2ax H2az1 H2az2 H2bc12 H2bc14 H2bc18 H2bc21 H2bc22 H2bc27 H2bc3 H2bc4 H2bc7 H2bc9 H2bw2 H3-3a H3c1
H3c2 H4c1 H60b H60c H6pd Haao Habp2 Habp4 Hacd1 Hacd2 Hacd3 Hacd4 Hace1 Hacl1 Hacl2 Hadh Hadha Hadhb Hagh Haghl Hal Hamp Hamp2 Hand1 Hand2
Hao1 Hap1 Hapln2 Hapln3 Hapln4 Harbi1 Hars1 Hars2 Has1 Has2 Has3 Haspin Hat1 Haus1 Haus2 Haus3 Haus4 Haus5 Haus6 Haus7 Haus8 Havcr1 Havcr2 Hax1 Hba-a1
Hba-x Hbb-bh1 Hbegf Hbp1 Hbq1a Hbs1l Hc Hcar1 Hcar2 Hccs Hcfc1 Hcfc1r1 Hcfc2 Hck Hcls1 Hcn1 Hcn2 Hcn3 Hcn4 Hcrtr1 Hcrtr2 Hcst Hdac1 Hdac10 Hdac11
Hdac4 Hdac5 Hdac6 Hdac7 Hdac8 Hdac9 Hdc Hddc2 Hddc3 Hdgf Hdgfl2 Hdgfl3 Hdhd2 Hdhd3 Hdhd5 Hdlbp Heatr1 Heatr3 Heatr4 Heatr5a Heatr5b Heatr6 Heatr9 Hebp1 Heca
Hectd1 Hectd2 Hectd3 Hectd4 Hecw2 Heg1 Helb Hells Helq Helt Helz Helz2 Hemgn Hemk1 Hemk2 Henmt1 Hepacam2 Heph Hephl1 Herc1 Herc2 Herc3 Herc4 Herc6 Herpud1
Herpud2 Hes1 Hes2 Hes5 Hes6 Hes7 Hexa Hexb Hexd Hexim1 Hexim2 Hey2 Heyl Hfe Hfm1 Hgd Hgf Hgfac Hgh1 Hgs Hgsnat Hhat Hhatl Hhex Hhip
Hhipl1 Hhipl2 Hibadh Hibch Hic1 Hic2 Hid1 Hif1a Hif1an Hif3a Higd1a Higd1b Higd1c Higd2a Hikeshi Hilpda Hinfp Hint1 Hint2 Hint3 Hip1 Hip1r Hipk1 Hipk2 Hipk3
Hipk4 Hira Hirip3 Hist1h2ap Hivep1 Hivep2 Hivep3 Hjurp Hjv Hk1 Hk2 Hk3 Hkdc1 Hlcs Hlf Hltf Hlx Hmbox1 Hmbs Hmces Hmcn1 Hmcn2 Hmg20a Hmg20b Hmga1
Hmga2 Hmgb1 Hmgb2 Hmgb3 Hmgb4 Hmgcl Hmgcll1 Hmgcr Hmgcs1 Hmgcs2 Hmgn1 Hmgn2 Hmgn3 Hmgn5 Hmgxb3 Hmgxb4 Hmmr Hmox1 Hmox2 Hmx2 Hmx3 Hnf1a Hnf1b Hnf4a Hnmt
Hnrnpa0 Hnrnpa1 Hnrnpa2b1 Hnrnpa3 Hnrnpab Hnrnpc Hnrnpd Hnrnpdl Hnrnpf Hnrnph1 Hnrnph2 Hnrnph3 Hnrnpk Hnrnpl Hnrnpll Hnrnpm Hnrnpr Hnrnpu Hnrnpul1 Hnrnpul2 Hoatz Hoga1 Homer1 Homer2 Homer3
Homez Hook1 Hook2 Hook3 Hopx Hormad1 Hormad2 Hoxa1 Hoxa10 Hoxa11 Hoxa2 Hoxa3 Hoxa4 Hoxa5 Hoxa6 Hoxa7 Hoxa9 Hoxb1 Hoxb13 Hoxb2 Hoxb3 Hoxb4 Hoxb5 Hoxb6 Hoxb7
Hoxb8 Hoxb9 Hoxc10 Hoxc11 Hoxc13 Hoxc4 Hoxc5 Hoxc6 Hoxc8 Hoxc9 Hoxd1 Hoxd10 Hoxd12 Hoxd13 Hoxd3 Hoxd4 Hoxd8 Hoxd9 Hp Hp1bp3 Hpca Hpcal1 Hpcal4 Hpd Hpdl
Hpf1 Hpgd Hpgds Hpn Hprt1 Hps1 Hps3 Hps4 Hps5 Hps6 Hpse Hpx Hr Hras Hrc Hrct1 Hrg Hrh1 Hrh2 Hrh3 Hrh4 Hrk Hrnr Hrob Hs1bp3
Hs2st1 Hs3st1 Hs3st2 Hs3st3a1 Hs3st3b1 Hs3st5 Hs3st6 Hs6st1 Hs6st2 Hs6st3 Hsbp1 Hsbp1l1 Hscb Hsd11b1 Hsd17b1 Hsd17b10 Hsd17b11 Hsd17b12 Hsd17b13 Hsd17b14 Hsd17b2 Hsd17b3 Hsd17b4 Hsd17b6 Hsd17b7
Hsd17b8 Hsd3b1 Hsd3b2 Hsd3b3 Hsd3b5 Hsd3b6 Hsd3b7 Hsdl1 Hsdl2 Hsf1 Hsf2 Hsf2bp Hsf3 Hsf4 Hsf5 Hsfy2 Hsh2d Hsp90aa1 Hsp90ab1 Hsp90b1 Hspa12a Hspa12b Hspa13 Hspa14 Hspa1a
Hspa1b Hspa1l Hspa2 Hspa4 Hspa4l Hspa5 Hspa8 Hspa9 Hspb1 Hspb2 Hspb6 Hspb7 Hspb8 Hspb9 Hspbap1 Hspbp1 Hspd1 Hspe1 Hspg2 Hsph1 Htatsf1 Htr1a Htr1b Htr1d Htr2a
Htr2b Htr4 Htr5b Htra1 Htra2 Htra3 Htra4 Hunk Hus1 Hus1b Huwe1 Hvcn1 Hyal1 Hyal2 Hyal3 Hyal4 Hycc1 Hycc2 Hydin Hyi Hykk Hyls1 Hyou1 Hypk Iah1
